Organism: Homo sapiens
Source: Probes & Drugs

Targets (12):
- ALOX5 (arachidonate 5-lipoxygenase): cellular pActivity 4.82
- CYP1A2 (cytochrome P450 family 1 subfamily A member 2): biochemical pActivity 4.8
- CYP3A4 (cytochrome P450 family 3 subfamily A member 4): biochemical pActivity 4.5
- FTL (ferritin light chain): biochemical pActivity 4.65
- HTR2B (5-hydroxytryptamine receptor 2B): cellular pActivity 4.75
- LMNA (lamin A/C): biochemical pActivity 5.45
- MAPK1 (mitogen-activated protein kinase 1): biochemical pActivity 5.25
- MAPT (microtubule associated protein tau): biochemical pActivity 4.5
- PTPN11 (protein tyrosine phosphatase non-receptor type 11): biochemical pActivity 4.8
- TGR: biochemical pActivity 4.1
- TP53 (tumor protein p53): biochemical pActivity 5.0
- VKORC1 (vitamin K epoxide reductase complex subunit 1): inhibitor; drug target

Compound: PHENINDIONE
